Organism: Homo sapiens
Source: ChEA3, literature ChIP-seq library
Content: genes bound by the factor in one published ChIP-seq study

Putative targets (968):
AADACL2, AAGAB, ABCC5, ABCC8, ABCF1, ABHD14B, ABHD16A, ABTB3, ACADM, ACBD5, ACE2, ACOT7, ACRBP, ACSS2, ACTBL2, ACTL6B, ACTR8, ACVRL1, ADCY9, ADGRE5, ADGRG7, ADH1B, ADI1, ADO, AGO2,
AGO3, AGPAT1, AGTPBP1, AHDC1, AK1, AKT1S1, ALDOC, ALPG, ANAPC1, ANKLE1, ANKRD28, ANKRD54, ANP32D, AP1G1, AP3B2, AP3D1, AP5M1, APEX1, APH1A, API5, APOBEC3B, APOBEC3C, APOBEC3F, APOC1, APOM,
ARC, ARCN1, ARF4, ARG2, ARHGEF18, ARPC1A, ASAP2, ASAP3, ASB9, ASCL2, ASGR1, ASPHD1, ASPRV1, ASTL, ATG4C, ATP5MF, ATP5MGL, AURKA, AVPI1, AZGP1, B3GNT3, BAG4, BCKDK, BEST4, BHLHE23,
BICDL3P, BLM, BLOC1S2, BMP10, BOP1, BPIFA4P, BRD4, BRIP1, BRIX1, BTD, BTF3P11, BTN2A1, BTN2A2, BTN2A3P, C1QL4, C1QTNF3, C2, CA3, CA5A, CAPZA1, CASP9, CCDC117, CCDC121, CCDC40, CCDC43,
CCL20, CCNL2, CCNP, CCT3, CCT6A2P, CD151, CD160, CD244, CD2BP2, CD300E, CD40, CD9, CDC34, CDHR3, CELSR3, CEP290, CERT1, CHD7, CHEK2, CHERP, CHIA, CHST3, CIB2, CIDEC, CIMAP1A,
CLDN19, CLIP4, CMTM2, CNKSR1, CNTRL, COG2, COL22A1, COL27A1, COL5A1, COMMD1, COPS7A, COPS8, COPZ1, COQ6, COQ8B, CPNE9, CRAT, CREM, CRHR1, CSNK2B, CTIF, CTNNBL1, CUEDC2, CUL7, CXCL16,
CYB5R3, CYP1A1, CYP2D7, CYP3A4, CYTH2, DAPK1, DAPK3, DAPL1, DCAF13, DCD, DCN, DCTN1, DCUN1D1, DDAH2, DEF6, DEFB134, DENND1C, DENND2C, DENND5B, DERL3, DES, DESI1, DESI2, DIDO1, DLEU2L,
DLG4, DLGAP1, DLGAP1-AS1, DMAC2L, DNAH14, DNAH17, DNAJC1, DNAJC8, DND1, DNLZ, DNM1, DNM1P35, DNMT1, DNMT3A, DOCK7, DOHH, DPF1, DPP9, DPPA2, DRC3, DSPP, DTNB, DUSP26, DXO, DYNC1H1,
E2F3, EBNA1BP2, ECE2, ECM2, ECT2L, EDC4, EEF1A1, EEF1G, EEF2K, EFCAB10, EFHC1, EHBP1L1, EHD1, EIF3D, EIF3L, ELFN1, EMC6, ENTHD1, ENTPD6, EPS15, ERBB2, ERCC1, ERICH6, ESRRB, ESRRG,
ETHE1, EXOSC1, FABP12, FAM149B1, FAM184B, FAM78B, FAM86C1P, FAM89A, FANCB, FANCE, FBXO30, FCSK, FDPS, FEM1A, FGF8, FGL2, FKBP5, FOSB, FOXF1, FOXO4, FPR3, FRG1BP, FRZB, FTO, FTSJ1,
FUNDC2P2, FUT2, FUT5, FZD7, FZR1, GAL3ST1, GAPDH, GARIN1A, GATA2, GATA5, GATD1, GBA3, GBX1, GDF11, GFM1, GFUS, GGA2, GIMAP1, GIMAP2, GIMAP6, GJB5, GJC3, GKN1, GMNN, GMPR,
GNA14, GNA15, GNAI2, GNB2, GNB3, GNL3, GOSR2, GPAA1, GPATCH11, GPR22, GPR32, GPR45, GPR55, GPR84, GPR87, GPSM2, GRIK5, GRWD1, GSDMC, GTF2H3, GTF2H4, GTPBP2, GTPBP3, GUCA1A, H2AC6,
H3C6, H3C7, HAO1, HAR1B, HAS2, HAUS7, HBA2, HBM, HGSNAT, HHIPL1, HIGD1B, HIGD2B, HIVEP3, HLA-DMA, HLA-DMB, HLA-DOA, HLA-DPB1, HLX, HMOX2, HNF4A, HORMAD2, HOXA4, HOXB13, HOXC8, HOXC9,
HPS5, HRK, HRNR, HS3ST6, HSDL2, HSFX2, HSPA1L, HSPA4, HSPA6, HSPBP1, HTR3B, HTRA1, HTRA4, HYAL2, IAH1, ID4, IDI1, IER5L, IFIT5, IGDCC3, IGFN1, IKBKB, IL1A, IL2RB, IL32,
IL6, IL6R, INE2, ING4, INO80E, INPP5F, INPP5J, INTS1, INTS3, IP6K3, IPO4, IQSEC3, IRF4, ISYNA1, ITGB4, JAML, JMJD7, JRK, JUNB, KAT2B, KCNB1, KCNC4, KCND1, KCNJ2, KCTD12,
KDM6B, KHDRBS1, KIAA0753, KIR3DX1, KLF4, KLF6, KLHL41, KMT2E-AS1, KRAS, KRT10-AS1, KRT2, KRT33A, KRT35, KRT36, KRT37, KRT5, KRT74, KRT86, KRTAP13-1, KRTAP2-2, LAIR2, LAMC1, LBH, LCE1A, LCE2A,
LCE2B, LCE3C, LCK, LCN2, LDB1, LDB3, LDLRAD2, LELP1, LENEP, LEO1, LEP, LETM2, LILRA6, LILRB2, LIN52, LIN9, LINC00174, LINC00652, LINGO4, LIX1L, LMOD1, LNPEP, LPIN1, LRIT1, LRRC17,
LRRC46, LSM7, LUZP6, LY6G6F, LYG2, LYPD1, LYZL1, LYZL6, MACF1, MAF, MAFK, MAGI2, MAN1C1, MAP1S, MAP2K5, MAP7D1, MAPK14, MAPKAPK5, MAU2, MBD3, MBD3L2, MBTPS2, MCEE, MCF2L, MCM8,
MED1, MED12L, METTL2B, MFSD6L, MGAT1, MGLL, MICAL2, MICAL3, MIGA1, MIR1181, MIR1234, MIR124-3, MIR1256, MIR1265, MIR144, MIR183, MIR192, MIR199B, MIR203A, MIR24-1, MIR26A1, MIR495, MIR515-2, MIR518B, MIR589,
MIR608, MIR643, MIR769, MIR937, MIR99B, MLF1, MMP16, MMP19, MMP25, MNX1, MOB1A, MPV17L, MRM2, MROH1, MRPL11, MRPL43, MRPL46, MRPS11, MRTFA, MT1G, MTA2, MTMR10, MTMR2, MUC12, MUC21,
MUSK, MYD88, MYEF2, MYH16, MYLK2, MYO19, MYO1C, MYO9B, MYOM1, NAA15, NAA38, NAA40, NACA, NACAD, NADK, NAPSB, NBPF15, NBPF6, NCSTN, NDUFA2, NDUFB1, NDUFB8, NECTIN1, NEDD9, NETO1,
NFE2, NIF3L1, NKIRAS1, NKX6-3, NME2P1, NMRK2, NOL6, NONO, NOP2, NOTCH2NLA, NPEPPS, NPPB, NRBF2, NRN1L, NSUN5, NTN3, NTSR1, NTSR2, NUCB1, OAS1, OR10G2, OR1F1, OR2B3, OR2V2, OR4K17,
OR4K5, OR4L1, OR4N5, OR6C75, OR7D2, OST4, OSTC, OTOF, OTOP3, P3H3, PA2G4, PABPC4, PADI4, PAIP2B, PARP3, PARP6, PATE2, PATL2, PATZ1, PBXIP1, PCBP4, PCDH1, PCDHB6, PCGF1, PCK1,
PCNX3, PDAP1, PEBP4, PEF1, PELI1, PEPD, PGAM2, PGAP2, PGD, PGPEP1, PGS1, PHACTR2, PHLDB1, PHYHIP, PI16, PI4K2A, PIAS4, PIDD1, PIGO, PIP5KL1, PKM, PLA2G1B, PLA2G4E, PLEKHA5, PLEKHD1,
PMS2, PMVK, PNCK, PNPLA6, POLD1, POLH, POLL, POLR2J3, POLR3H, POP7, POTEF, POU5F1, PPCS, PPIAL4G, PPL, PPM1A, PPM1N, PPOX, PPP1R13B, PPP1R18, PPP1R3G, PPP2R5D, PPP4R3B, PRDX2, PRDX3,
PRELID3A, PRELP, PREX1, PRMT7, PROC, PRORSD1P, PRPH, PRR7, PRRG2, PRRX1, PRSS22, PRSS27, PRSS36, PRTN3, PRX, PSCA, PSG6, PSMB5, PSMD1, PSPN, PTGES2, PTK2, QARS, QSOX2, RAB1B,
RAB2B, RAB40C, RALY, RAP1GAP, RBCK1, RBFOX2, RBM8A, RBP7, RCC1, RCC2, RDH13, RGN, RGS22, RHBDL3, RHOT1, RILPL1, RIMBP2, RIMS4, RIPOR3, RNASE11, RNASEH2A, RNASEH2B, RNASEH2C, RNF115, RNF17,
RNF181, RNF207, RNF220, RNF32, RNF39, ROM1, ROMO1, ROR1, RP9, RPF2, RPH3AL, RPL23AP32, RPL29, RPL34, RPL3L, RPS15AP10, RPS28, RPUSD3, RRAS, RSPH4A, RSPRY1, RTKN, RTL1, RTL6, S100A5,
S100A7, S100A7P3, S100P, S1PR5, SACK1F, SAMD8, SART3, SAT2, SCARF1, SCARNA2, SCG2, SCGB1A1, SCOC, SCRT1, SDAD1, SDC4, SDHAP1, SDHC, SDR16C6P, SEMA3B, SEMG1, SEPHS2, SERPINB6, SERTAD1, SET,
SETD1A, SETD3, SFXN3, SGPP1, SGSM1, SH2D4A, SH3BP1, SHE, SHKBP1, SHPK, SIGLEC7, SIRAL2, SIT1, SLA2, SLC11A1, SLC12A4, SLC13A3, SLC16A10, SLC16A14, SLC18A1, SLC22A23, SLC23A1, SLC24A3, SLC25A2, SLC25A28,
SLC25A38, SLC27A2, SLC2A3, SLC2A7, SLC35C1, SLC38A5, SLC39A3, SLC48A1, SLC4A1AP, SLC75A1, SLC9A8, SLU7, SMC1B, SMCR5, SMNDC1, SMPD3, SMTN, SNAI2, SNAP23, SNAPC4, SNAR-B2, SNORA64, SNORA65, SNORD52, SNORD53,
SNORD60, SNORD72, SNRNP200, SNTA1, SNX14, SNX31, SNX4, SOCS1, SP2, SPATA16, SPATS2, SPC24, SPEN, SPHAR, SPHK1, SPIRE1, SPTA1, SPTBN5, SRGAP1, SRRM3, SRRM4, SSBP4, SSC4D, SSC5D, STARD3,
STBD1, STMN1, STUB1, SUPT7L, SUPV3L1, SUV39H2, SYNGAP1, SYNGR1, SYNGR3, SYNGR4, TAF13, TAF6, TAF8, TAOK2, TAOK3, TAPBP, TAS2R46, TBC1D23, TBC1D24, TBPL2, TCF3, TCHP, TCP11, TCTN1, TDRD9,
TERF2, TEX261, TFAP2C, TFF3, THAP3, THEM4, THRA, TIMM13, TLR2, TMA7, TMBIM1, TMED2, TMEM114, TMEM163, TMEM176A, TMEM18, TMEM219, TMEM50B, TMEM63B, TMEM69, TMEM79, TMEM94, TMPPE, TMPRSS4, TNFRSF14,
TNFRSF19, TNP1, TNRC6C, TNXA, TOM1L2, TOMM6, TOPORS, TOR1A, TPX2, TRAF2, TRAP1, TRIM16L, TRIM27, TRIM4, TRIM54, TRIM65, TRPC4AP, TRPM8, TSC2, TSC22D4, TSG101, TSPAN14, TSPAN16, TSPAN3, TSR1,
TST, TSTD1, TSTD2, TTC9, TTC9B, TTI1, TTL, TTYH2, TUBA4B, TUBB, TUBB2A, TUBGCP4, TUSC2, TWF2, TXNDC15, UBB, UBE2Q1, UBOX5, UGT1A10, UNC13D, UNG, URM1, USF2, USP19, USP28,
UVSSA, VAMP2, VCF1, VIL1, VPS18, VPS52, VSTM2L, WDR82, WDR83, WFIKKN1, WHR1, WNT2B, XKR8, XRCC6, YARS1, YRDC, YTHDC2, YWHAE, YWHAZ, ZBTB14, ZBTB22, ZBTB7B, ZC3H11A, ZCCHC3, ZCCHC9,
ZFAND2B, ZFAND3, ZFP37, ZFTRAF1, ZKSCAN1, ZKSCAN4, ZMAT5, ZMIZ1, ZMYM2, ZMYM4, ZMYND12, ZMYND15, ZNF200, ZNF217, ZNF225, ZNF227, ZNF252P, ZNF318, ZNF347, ZNF385A, ZNF41, ZNF415, ZNF428, ZNF438, ZNF517,
ZNF525, ZNF546, ZNF57, ZNF589, ZNF623, ZNF654, ZNF665, ZNF689, ZNF697, ZNF75A, ZNF780A, ZNF800, ZNF816, ZNFX1, ZP4, ZRSR2, ZSCAN10, ZSCAN32

Experiment (factor, PMID, method, cell type, species): YY1 22570637 CHIPSEQ MALME3M HUMAN
